Organism: Homo sapiens
Source: miEAA, NPInter mature

microRNAs (16):
- hsa-miR-1245a
- hsa-miR-1289
- hsa-miR-138-2-3p
- hsa-miR-1910-5p
- hsa-miR-3119
- hsa-miR-3145-3p
- hsa-miR-3198
- hsa-miR-337-3p
- hsa-miR-410-3p
- hsa-miR-4294
- hsa-miR-4309
- hsa-miR-548l
- hsa-miR-548n
- hsa-miR-548t-5p
- hsa-miR-630
- hsa-miR-921

microRNA set: PRKRIR
